Structure: nerve ring neuron
Species: Caenorhabditis elegans
Database: WormBase anatomy annotations
Description: neuron that has neural processes in the nerve ring.
Identifier: WBbt:0006974
Parent terms: is a somatic neuron
Child terms with annotated genes: AVL (639); AQR (593); RIH (593); PVX (6); PVT (631); PVR (888); VB1 (737); DVC (541); DVA (672); RIS (849); RIR (266); URA (454); URY (260); SMD (526); SMB (547); SIB (676); SIA (590); SAB (1182); SAA (249); RME (807); RMD (620); RIB (491); RIM (747); ADA (322); AIM (515); AIN (492); AVH (381); AVJ (611); AVK (1993); BDU (578); PVP (491); RIA (492); RIC (526); RIF (145); RIG (408); RIP (461); RIV (548); RMF (112); RMG (247); RMH (246); SDQ (319); URB (357); URX (505); PVQ (290)
Further genes annotated only to more specific terms: 7260

Genes expressed here (20):
- aak-2 (5'-AMP-activated protein kinase catalytic subunit alpha-2): WBPaper00044832 | partial, WBPaper00044832
- aakb-1 (5'-AMP-activated protein kinase subunit beta-1): WBPaper00044832
- aakg-4 (CBS domain-containing protein): WBPaper00044832
- aakg-5 (CBS domain-containing protein): WBPaper00044832
- ceh-13 (Homeobox protein ceh-13): WBPaper00032330
- ckr-1 (G-protein coupled receptors family 1 profile domain-containing protein): WBPaper00062141
- daf-19 (RFX-like transcription factor daf-19): partial, WBPaper00042262
- dyb-1 (Dystrobrevin-1): WBPaper00040459
- egl-13 (HMG box domain-containing protein;Transcription factor egl-13): partial, WBPaper00042262
- hrpu-2 (RRM domain-containing protein): WBPaper00053447
- lin-39 (Homeobox protein lin-39): WBPaper00032330
- lron-6 (eLRR (extracellular Leucine-Rich Repeat) ONly): partial, WBPaper00040470
- mau-2 (Maternal uncoordinated protein 2): WBPaper00024594
- myrf-1 (Myelin regulatory factor homolog 1, N-terminal): WBPaper00040293
- nhr-1 (Nuclear hormone receptor family member nhr-1;Nuclear receptor domain-containing protein): WBPaper00066710
- nmgp-1 (Neuronal Membrane GlycoProtein): WBPaper00062210
- pnc-1 (nicotinamidase): WBPaper00035288
- ppm-2 (putative protein phosphatase 2C T23F11.1): WBPaper00045251
- sea-2 (Signal element on autosome protein 2): WBPaper00038300
- uggt-1 (UDP-Glucose Glycoprotein glucosylTransferase): WBPaper00040397

Genes expressed here: WBPaper00042184 (22):
- ins-38 (pseudo)
- ins-1 (Insulin-like peptide INSL5)
- ins-17 (Insulin-like peptide 17)
- ins-12 (INSulin related)
- ins-7 (Insulin-like peptide 7;putative insulin-like peptide beta-type 4)
- ins-15 (INSulin related)
- ins-14 (INSulin related)
- ins-13 (INSulin related)
- ins-16 (INSulin related)
- ins-9 (INSulin related)
- ins-36 (INSulin related)
- ins-11 (B-chain-like peptide)
- ins-8 (INSulin related)
- ins-26 (INSulin related)
- ins-10 (INSulin related)
- ins-35 (INSulin related)
- ins-4 (putative insulin-like peptide beta-type 1)
- ins-5 (Putative insulin-like peptide beta-type 6)
- ins-3 (putative insulin-like peptide beta-type 3)
- ins-25 (INSulin related)
- ins-28 (INSulin related)
- daf-28 (uncharacterized protein)

Genes expressed here: WBPaper00042262 (10):
fkh-7 sox-2 daf-16 syd-9 unc-86 jun-1 unc-62 dmd-6 ztf-26 nhr-46
